Organism: Xenopus tropicalis
Source: Gene Ontology annotations
Aspect: cellular component
Evidence codes: IBA biological aspect of ancestor; IEA electronic annotation

Genes annotated directly (2):
- nphp4 (nephrocystin 4): located in, IEA
- nphp4.2 (nephronophthisis 4, gene 2): located in, IEA

Genes annotated directly: is active in, IBA (10):
- arl13a (ARF like GTPase 13A)
- arl13b (ARF like GTPase 13B)
- cfap69 (cilia and flagella associated protein 69)
- hyls1 (centriolar and ciliogenesis associated)
- ift122 (intraflagellar transport 122)
- ift20 (intraflagellar transport 20)
- ift88 (intraflagellar transport 88)
- LOC100489435
- ttc8 (tetratricopeptide repeat domain 8)
- wdr35 (WD repeat domain 35)

Further genes annotated to more specific terms (68):
arr3, cdc14a, cfap410, cib2, cngb1, cngb3, dcdc2, fam161a, gna11, gnaq, gnat2, gpr161, guca1a, guca1al, guca1b, guca1bl, guca1c, gucy2d, gucy2f, iftap, impg1, LOC100379842, LOC100489056, LOC100493599, LOC100497279,
LOC100497987, LOC100498474, lyar, magi2, mkks, ocrl, opn1lw, opn1sw, opn1sw2, opn3, opn5, opn6a, opn7a, opn7b, opn8, opnpl [provisonal], opnpp, opnpt, pcare, pcdh15, pdc, pde6a, pde6b, pde6g, pde6h,
poc5, rho, rp1l1, rpgrip1, rpgrip1l, rsph9, sag, spata7, strc, tmtopn2, tmtopnb, tmtops, topors, ush1g, ush2a, vcan, wdr19, XB5856770

GO term: non-motile cilium
A cilium which may have a variable array of axonemal microtubules but does not contain molecular motors.
Identifier: GO:0097730
Synonyms: immotile cilium; nonmotile cilium
Parent terms: is a cilium
Child terms with annotated genes: 9+0 non-motile cilium (62); 9+2 non-motile cilium (5); non-motile cilium membrane (1)
